Organism: Saccharomyces cerevisiae
Source: YeastEnrichr library PPI Hubs BioGRID 2018
Set type: interaction partners of the named gene

Genes (51):
ARD1, ASC1, BFR1, BRE5, CDC28, COX20, CRM1, DHH1, ENP1, FAP7, GID7, GIS2, HSP82, HYP2, IPP1, KAP104, KAP114, KAP122, KAP123, KAP95, KRI1, LTV1, MPP10, NAF1, NRD1,
ORC1, PSE1, PWP2, RIO2, RLP7, RPF2, RPL16A, RPL2A, RPN10, SAM50, SCP160, SLA1, SLF1, SPB4, SRB6, SRO9, SRP54, SSB1, SSB2, SSZ1, TMA108, TMA46, TOM1, UBP3, VID24,
VID30

Gene set: RPS14B
